EXOSC3
Homo sapiens, Harmonizome dataset Pathway Commons Protein-Protein Interactions

exosome component 3. This gene encodes a non-catalytic component of the human exosome, a complex with 3'-5' exoribonuclease activity that plays a role in numerous RNA processing and degradation activities. Related pseudogenes of this gene are found on chromosome 19 and 21. Alternatively spliced transcript variants encoding different isoforms have been described. [provided by RefSeq, Jun 2012] (NCBI Entrez Gene Database, 51010)

Link: http://www.ncbi.nlm.nih.gov/gene/51010
Set type: interacting protein
Association: protein-protein associations from low-throughput or high-throughput protein-protein interaction data
Measurement: association by data aggregation

Genes (524):
PURA THOC6 RPTN HNRNPH2 KRT71 RPLP1 CLTCL1 EXOSC4 CKB EIF2S3 KRT6C TFG PDIA6 HDAC2 SSBP1 ATG16L1 HADHA U2AF2 KRT35 PPP3CB SFPQ HDAC1 RRP1 PARP1 ELAVL1
TRA2A EWSR1 PRPF38B H3C2 DPF2 FBL RPL3 FTSJ3 RPL32 FLG2 AICDA GSTP1 NIPSNAP1 PAICS CKAP4 HSD17B10 CCT6A SLC25A5 TRAP1 MARS1 MPHOSPH6 HNRNPH1 DHX36 SEC23B PRPF19
KRT2 NCBP1 DIMT1 SNRPD1 PKP1 HNRNPU MDH2 STIP1 PPIA KRT78 PCMT1 RPL27 AAMP PDXK HNRNPR RPL28 RTRAF AZGP1 PHB1 HNRNPAB KPNA2 ANK2 SYNCRIP DOK7 RRP1B
RPL7 ZNF638 PFN1 KRT75 G3BP2 CCT3 KRT77 RPL17 WBP2 PSPC1 ATAD3A PWP2 RPS16 CDSN MATR3 INTS13 MTREX PARN BCL2L2-PABPN1 SRSF11 RPL24 ENO2 DSG1 KRT9 RFC1
KRT24 CPSF6 RPL6 SNRPA EIF2AK2 KYAT3 SMARCC2 CDK1 SEC24C DOK1 C1QBP HSPH1 TRIM45 TMC1 PDCD6 RPL35 RANBP2 RBM4B AAK1 SNRNP70 MIF CHLSN KRT82 RPA1 RPL15
INTS15 KRT16 RFC2 SQSTM1 RBMXL2 NOM1 HSP90B1 TIAL1 HNRNPA0 PRMT1 KARS1 CARM1 BRIX1 PHB2 TUBA4A TUBA1C VIM VSIG8 DDX1 DAP3 HNRNPK EFTUD2 PYGL LIN7A HSPA5
ALDH3A2 RPS17 PRDX1 HYOU1 EXOSC9 RPL21 KRT31 H1-4 ATP6V1G2 RPS9 SMC1A RCN2 PLOD3 RCC2 NEK9 LARP1 TIA1 SNRPG UBA5 POLDIP3 SLC25A3 C18orf32 BMS1 HDGF EPRS1
PFN2 ATP5F1A SPTAN1 DYNC1LI1 HSP90AA2P SNRPF KIF2A ANKFY1 RPL22 CTSA RAB11FIP5 PRDX6 FUS SNRNP27 PPP1CC TSR2 LGALS3BP ATP5F1D GABARAPL2 HNRNPUL1 INTS14 WDR36 CAD MTPN RBM34
MAP1B CHTOP ACAT1 RPL4 ABCF1 NBR1 RPS20 RPS7 PDIA3 DUT HNRNPM CCT2 FTO CCT7 TCP1 KRT80 EEF1A1 RBBP4 HACD3 HNRNPA1 RO60 PABPC1 PKM JUP IPO5
IRGQ PACS1 H2AC4 RPL11 HSPA4L PUF60 GTPBP4 S100A9 PABPC4 RPS18 PPP2R1A GNL3 LYAR RPS2 LUC7L2 DDX50 EIF4A1 RPS3 PSIP1 AGO1 SRSF2 XRN2 PEBP1 NUCLEOLIN CLTC
PRKCI NAP1L1 WDR5 AGL RPL10A PRPF6 SUB1 RPL13 DDX17 EXOSC7 ACTA2 EXOSC2 RPL12 STRBP KRT14 KRT13 ZC3HAV1 PGAM5 GPI GPC6 NUP88 SRSF10 TUBB STBD1 ACTBL2
EBNA1BP2 ILF3 GTF3C3 NPM1 RPS23 KRT1 CUL3 GUCY2F UBC DSP NUDT21 SNRPE SUPT16H POLR2E EXOSC5 RPL19 PRDX4 SMARCC1 RPLP2 KRT6B FAU YWHAZ NOP2 ZNF598 H4C6
UNC80 TRIM28 TUT4 TUBB1 UBA52 NUDT1 SPTBN1 PABPN1 HSPA7 CAPZB CDK5RAP1 EEF1B2 INTS10 NUP210 KRT76 RPS13 TBC1D2B RCBTB1 RPL34 NEDD4 PLOD1 SRSF3 XRCC6 EEF2 TSR1
HSPA6 PRDX2 DIS3L YBX1 POLRMT DNAJC10 RPL10L GAPDH AGO2 TRIM21 LANCL1 DHX15 DDX5 TXN HNRNPF KRT3 RPL8 RPL7A RTCB TGM3 TSLIG3A TMEM160 WDR77 KHSRP HNRNPL
KRT10 GM2A RANBP6 H2BC21 RPS4X HNRNPA2B1 HNRNPC MRTO4 IGF2BP1 SRPK1 EXOSC1 SNRNP200 PRDX3 MYBBP1A RPL35A DDX3X APP TTBK2 SMC3 RPS8 NIPSNAP2 RPL36 PPAT STAU1 XRCC5
TGM1 TNRC6B HSPB1 TUFM SERBP1 GIGYF2 GRWD1 TAF1 SSR1 CALR LRRC15 TOP1 GTPBP1 RBM39 DNAJA1 CANX SNRPD2 PAIP2 EIF2S1 RPL14 CTPS1 HSPA8 H2BC12 RFC4 MOV10
HSPE1 YBX3 TUBB4B SNRPC DDX21 ALYREF RPL23A RAE1 SF3B4 RSL1D1 RPL30 C8orf33 RPL10 DIS3 YAE1 IMPDH2 RBM28 RPLP0 WDR62 MPP2 ATG7 RFC5 DHX30 SMARCB1 RPS11
U2AF1 RPS6 SNRPB HSPA1B HSPA9 PRKDC ENO1 SSR4 DHX9 HNRNPH3 ALB STRAP PALS2 SRSF7 SSB RPL18 HBS1L KRT33B KEAP1 PWP1 PLRG1 RPS10 PTBP1 GABARAP HSPA1L
RPL13A RPL5 RPL23 KRT6A ATG4B KRT5 LRRC59 HSPA4 SSRP1 PHGDH SMARCA4 P4HB TMPO ATP5F1B EIF4E2 DLST SDHA CDC5L YWHAE CSTA IGF2BP3 HSPD1 DDX24 RPS24 TAF15
HSP90AB1 RPS25 SERPINH1 DDX47 ATG3 GFAP RPS19 ARG1 KRT85 RPS5 SRSF1 MCCC2 RPS15A NAP1L4 DSG4 AHSA1 DAZAP1 NACA SERPINB3 H2BC13 HNRNPD HSP90AA1 PRPH G3BP1 SEC23A
HNRNPDL SNRPD3 EXOSC10 EEF1A2 EXOSC8 ACTB EIF5B HNRNPA3 DGAT2L7P TARDBP EXOSC6 ILF2 SRSF4 EMD HADHB GARS1 SRSF5 EEF1G NOC3L H1-10 H1-2 RPL31 FARSB NFKB1
